# SCF ubiquitin ligase complex binding

Organism: Rattus norvegicus
Source: Gene Ontology annotations
Aspect: molecular function
Evidence codes: ISO sequence orthology

Binding to a SCF ubiquitin ligase complex.

Genes annotated directly (1):
- Myc (MYC proto-oncogene, bHLH transcription factor): enables, ISO

Identifier: GO:1905761
Synonyms: CDL1 complex binding; CRL1 complex binding; Cul1-RING ubiquitin ligase complex binding; cullin-RING ligase 1 binding; SCF complex binding; Skp1/Cul1/F-box protein complex binding
Parent terms: is a protein-containing complex binding
